# TFAP2B (transcription factor AP-2 beta)

Organism: Homo sapiens
Source: ChEA3 tissue library, lung
Content: genes co-expressed with the factor in samples of this tissue

Co-expressed genes (300):
COL2A1, DCAF12L1, KRT28, HELT, UTS2R, HMX1, POU2AF3, MSX2, VCX, SPINK6, DLX5, ADGRB2, TUBB2B, RGS21, CDH24, ACTG1P22, PCDH19, OR5G5P, ANKRD34B, AMY2A, KCNAB3, TMEFF2, KRT9, FOXI1, GBX1,
CDH22, AC009336.19, MTCO1P12, FBN3, H3-3A, C1QL4, SOSTDC1, C22orf31, SNRPFP2, LL0XNC01-240C2.1, PITX2, ZCCHC12, ADNP2, SEPHS1, NSG1, PIRT, PLPPR3, HOXD13, DUSP9, BOC, KISS1R, HMGN5, CCKBR, SOX9, DHX9,
CBS, TMSB15A, RORB, SAMD5, AP002530.2, PARP1, CENPF, DYNC1I1, MTND2P13, GPR161, OR2H5P, TLL1, B4GALNT4, HMGB3P10, PAX2, IPO9, ST8SIA2, SHISA8, HMX3, RP11-15H20.2, GRM2, AMH, BAMBI, HDAC9, HNRNPA1,
CERS6, SOWAHA, SMO, SLC26A10P, TMEM183AP1, CCSAP, PAK6, RP11-481A20.4, UBE2QL1, GPR62, MEX3A, PCDHB2, NKX2-5, CBX2, PIANP, CSPG5, ILF3, MRPL40P1, OR2H2, CADM4, DCP2, MACROH2A2, B4GALNT1, SPSB4, FAM90A25P,
ANP32E, HOXC10, OR2T8, NUF2, PRRT4, FOXD4L1, MARCKSL1, HMGB2, TPR, SRP9, AIF1L, MDK, TXNDC16, ZNF285BP, HOXA9, ALG1L11P, EBF4, EFS, ANXA1, H2BW2, HOXC9, VN1R90P, LMNB1, LRIT3, SEMA6C,
RP11-488L18.6, NUCKS1, ETNK2, GSC, MSTN, HNRNPA3, AL022345.10, AL022345.7, HMGN1, SLC22A17, OR1H1P, PCNT, KLHL29, ENO1P4, DIRAS1, TRIM11, HMGN1P13, QRICH2, NT5DC2, TTBK1, TMEM270, OR2T33, LRP1B, TBX1, TMEM179,
FBLN7, SMC1A, TLX3, PHB1P6, ARHGEF19, PDX1, TMEFF1, IVNS1ABP, SEPTIN3, GRIK2, RNF182, PRIMA1, LPGAT1, PHF13, FAM111B, ASTN1, RP11-565J7.1, RP4-612B18.3, PNN, OR2AJ1, DLX6, CDC42EP4, UCK1, HNRNPA0, IP6K2,
DBIP2, CTD-2367A17.1, ADORA1, TMEM237, AC073143.1, NREP, GPR27, RP11-38J22.2, NXPH4, AP002414.1, MTA2, SOX4, POU2F3, RP11-197B12.1, IGSF9, DCHS1, RCC2, TXNRD3, GNRH2, NRG3, BCL7A, APAF1, PRR36, SV2A, ZBED3,
PASK, VASH2, TRA2B, CENPL, ARNT2, ARID1A, C2CD4C, TAF5L, PPM1AP1, GAREM2, STMN1, PLPPR4, TMEM106C, KREMEN1, LGALS8, ENHO, KIF1A, SUCO, YBX2, CCNE1, CENPU, ZNF519P4, AHCTF1, MYEF2, TBC1D3P1,
HNRNPR, PLA2G4D, ADAM1A, ATP1A1, RPS15AP36, HNRNPD, TUBB, SRRM5, CRYM, RGL1, AC017104.4, RPL23AP81, RBM15B, TUBA5P, HOXC11, NUP133, CDK2, SMG7, RP11-1021O19.2, TCF3, PHGDH, DCLK2, HDAC2, AADAT, EFHD1,
YOD1, CNR1, EFNB3, DTL, SCN4A, ZWINT, EWSR1, CCNJ, PDZD4, KHDRBS1, ENC1, GTSE1, FAM86GP, POGK, CTXN1, C1QL1, RPL12P30, MREGP1, FH, POGLUT3, FOXD4L6, ESPL1, HMGB3P3, RP4-597N16.1, ADAM11,
UCHL1, NCOA5, KLHL14, HOXD10, ZNF695, BRSK1, SETD1B, TMEM183A, NRTN, ASPM, RP11-58A17.3, HNRNPDL, IL17RB, BAZ1B, FAM171A2, FBXO5, VARS2, FAM20B, RP1-101K10.4, AP001331.1, RP11-1167A19.6, BUB1B, ZNF326, STOX2, MKX
